Organism: Homo sapiens
Source: miEAA, GO Annotations indirect mature

microRNAs (28):
hsa-miR-30c-2-3p, hsa-miR-3689a-3p, hsa-miR-6779-5p, hsa-miR-6811-3p, hsa-miR-363-5p, hsa-miR-6780a-5p, hsa-miR-887-5p, hsa-miR-6785-5p, hsa-miR-3122, hsa-miR-214-5p, hsa-miR-30b-3p, hsa-miR-6788-5p, hsa-miR-7106-5p, hsa-miR-4728-5p, hsa-miR-6883-5p, hsa-miR-450a-1-3p, hsa-miR-3913-5p, hsa-miR-3689b-3p, hsa-miR-6799-5p, hsa-miR-3165, hsa-miR-383-3p, hsa-miR-1273h-5p, hsa-miR-6745, hsa-miR-6514-3p, hsa-miR-3689c,
hsa-miR-6513-5p, hsa-miR-149-3p, hsa-miR-30c-1-3p

microRNA set: positive regulation of fatty acid metabolic process (GO:0045923)
